Phenotype: Nail bed telangiectasia
Species: Homo sapiens
Database: Human Phenotype Ontology gene annotations
Description: Telangiectases in the area of the nails.
Identifier: HP:0001232
Synonyms: Nail bed telangiectases
Parent terms: is a Telangiectasia; is a Abnormal nail morphology

Genes with this phenotype in their diseases (2):
- ACVRL1 (activin A receptor like type 1): telangiectasia, hereditary hemorrhagic, type 2 (OMIM:600376)
- ENG (endoglin): telangiectasia, hereditary hemorrhagic, type 1 (OMIM:187300)
